Betaine hydrochloride
Homo sapiens, DSigDB

Evidence: text mining of abstracts

Genes named with it (27):
- ALDH7A1 (aldehyde dehydrogenase 7 family member A1): PMID 24535861, 22615986, 22569963, 21769646, 23110363, 21208528
- ATP1B1 (ATPase Na+/K+ transporting subunit beta 1): PMID 22656643, 22367487, 22403862, 22160664, 24056279
- ATP8A2 (ATPase phospholipid transporting 8A2): PMID 20371614, 21277718, 23544135, 21664363, 23358116, 24958147
- BHMT (betaine--homocysteine S-methyltransferase): PMID 21963462, 21952238, 21698793, 22847001, 24795654
- BHMT2 (betaine--homocysteine S-methyltransferase 2): PMID 22357209, 23727536, 21156199, 23449672, 21698793, 20471925
- CBS (cystathionine beta-synthase): PMID 22047794, 20638882, 20797482, 20638879, 24730561, 22930479
- CYP2C8 (cytochrome P450 family 2 subfamily C member 8): PMID 20213646, 20118189, 22588640, 21352821, 23400923
- GINS1 (GINS complex subunit 1): PMID 24198218, 20845073, 24456734, 23497035, 22648174, 21820428
- GPX1 (glutathione peroxidase 1): PMID 21353322, 22560021, 23701646, 20944419, 23385851, 23554895
- IL6 (interleukin 6): PMID 23261115, 22424556, 23970467, 24393156, 24969167, 22144726
- INS (insulin): PMID 20635355, 23088297, 23840890, 22002941, 22621332, 20724529
- LDHA (lactate dehydrogenase A): PMID 24035452, 22367487, 19288277, 22160664, 23666764, 20203358
- LYZ (lysozyme): PMID 23293944, 24465983, 24039776, 24911264, 24056279
- MADD (MAP kinase activating death domain): PMID 24132975, 20534746, 23169489, 23794489, 20797482, 23472083
- MMACHC (metabolism of cobalamin associated C): PMID 24577983, 23591356, 20632110, 20924684, 22447314
- MPO (myeloperoxidase): PMID 24068516, 21717086, 21698419, 21352821, 19288277, 24157212
- MTHFR (methylenetetrahydrofolate reductase): PMID 24323041, 19434424, 20534746, 20356773, 23449672, 22074746
- MTR (5-methyltetrahydrofolate-homocysteine methyltransferase): PMID 20724492, 22790564, 23014492, 22138536, 24800750, 20797482
- MTRR (5-methyltetrahydrofolate-homocysteine methyltransferase reductase): PMID 22074746, 24800750, 23430521, 20490923, 24368279, 23372658
- NPHS1 (NPHS1 adhesion molecule, nephrin): PMID 24206934, 22150656, 20800236, 20800236, 20800236
- PRDX2 (peroxiredoxin 2): PMID 22408163, 24048226, 20454456, 23175650, 21366542, 22753069
- ROS1 (ROS proto-oncogene 1, receptor tyrosine kinase): PMID 24969167, 22479371, 22064374, 20727361, 23400923
- SLC17A5 (solute carrier family 17 member 5): PMID 23861108, 23327974, 22149312, 22367487, 22160664
- SLC6A13 (solute carrier family 6 member 13): PMID 21917889, 24429813, 22053950, 22071246, 23246691, 23942339
- SLC7A1 (solute carrier family 7 member 1): PMID 23281766, 21353322, 21871917, 21871917, 22560021, 24068516
- TNF (tumor necrosis factor): PMID 21161012, 22192524, 22577887, 20143470, 20143470, 23994088
- TNFAIP1 (TNF alpha induced protein 1): PMID 22124338, 23343680, 20219967, 24004892, 23242637, 21917195
